Abnormal platelet shape
Homo sapiens, Human Phenotype Ontology gene annotations

A deviation from the normal discoid platelet shape.

Identifier: HP:0012524
Parent terms: is a Abnormal platelet morphology

Genes in whose patients this phenotype was looked for and not seen (2):
- ANKRD26 (ankyrin repeat domain 26): thrombocytopenia 2 (OMIM:188000, 0/13)
- RUNX1 (RUNX family transcription factor 1): hereditary thrombocytopenia and hematological cancer predisposition syndrome associated with RUNX1 (OMIM:601399, 0/1)
